lactic acidosis
Rattus norvegicus, Alliance of Genome Resources disease annotations

A metabolic acidosis characterized by buildup of lactate.

Identifier: DOID:3650
Parent terms: is a metabolic acidosis
Child terms with annotated genes: mitochondrial DNA depletion syndrome 9 (1); mitochondrial pyruvate carrier deficiency (3); GRACILE syndrome (1); combined oxidative phosphorylation deficiency 2 (1); combined oxidative phosphorylation deficiency 3 (1); Congenital Infantile Lactic Acidosis (1)
Evidence codes: IAGP association of genotype and phenotype; IEA electronic annotation

Associated genes (13):
- mt-Nd6 (NADH dehydrogenase 6, mitochondrial): implicated via orthology, IEA based on mt-Nd6 (Mmu)
- Slc25a31 (solute carrier family 25 member 31): implicated via orthology, IEA based on PET9 (Sce)
- Trmt5 (tRNA methyltransferase 5): implicated via orthology, IEA based on TRM5 (Sce)
- Dlat-ps1 (dihydrolipoamide S-acetyltransferase, pseudogene 1): implicated via orthology, IEA based on dlat (Dre)
- Iscu (iron-sulfur cluster assembly enzyme): implicated via orthology, IEA based on ISCU (Hsa)
- Slc25a5-ps11 (solute carrier family 25 member 5, pseudogene 11): implicated via orthology, IEA based on PET9 (Sce)
- Slc25a5 (solute carrier family 25 member 5): implicated via orthology, IEA based on PET9 (Sce)
- Slc25a5-ps9 (solute carrier family 25 member 5, pseudogene 9): implicated via orthology, IEA based on PET9 (Sce)
- Dlat (dihydrolipoamide S-acetyltransferase): implicated via orthology, IEA based on dlat (Dre)
- Lyrm7 (LYR motif containing 7): implicated via orthology, IEA based on MZM1 (Sce)
- Slc25a4 (solute carrier family 25 member 4): implicated via orthology, IEA based on PET9 (Sce)
- Pygl (glycogen phosphorylase L): implicated via orthology, IEA based on PYGL (Hsa) | implicated, IAGP PMID:17705025
- Pnpla8 (patatin like domain 8, phospholipase A2): implicated via orthology, IEA based on PNPLA8 (Hsa)

Further genes annotated to more specific terms (8):
Bcs1l, Dld, Mpc1, Mpc1l, Mpc1l-ps3, Mrps16, Suclg1, Tsfm
